kinesin II complex
Xenopus laevis, Gene Ontology annotations

A complex consisting of two distinct motor subunits that form a heterodimer complexed with a third non-motor accessory subunit, the kinesin associated protein or KAP; the KIF3 heterodimer interacts via its C-terminal portion with KAP, which is thought to regulate the binding of the motor to cargo membranes.

Identifier: GO:0016939
Parent terms: is a kinesin complex
Aspect: cellular component
Evidence codes: IEA electronic annotation

Genes annotated directly (2):
- kif3a.S (kinesin family member 3A S homeolog): part of, IEA
- kif3a.L (kinesin family member 3A L homeolog): part of, IEA
